Gene list: oleic acid BOSS
Species: Homo sapiens
Database: Enrichr library DSigDB
Set type: genes related to a drug: targets, kinase assay hits, perturbation signatures and literature links
Resource: http://tanlab.ucdenver.edu/DSigDB/DSigDBv1.0/

Genes (159):
ALB, PARP2, SOD1, ITS, FABP4, CASP3, HSD17B6, HBB, CAV3, MMP9, PLIN1, KAT2A, IL6, POLD4, CASP8, MTOR, ELOVL5, ACHE, GJA1, KCNH2, LEP, MAPK3, CPT1A, SERPINB2, BDNF-AS,
CBL, SLC2A4, PTK2B, CYP2C8, FFAR1, SAMD12, CYCS, LALBA, GCK, BBS9, VCAM1, PLK1, PGD, LCN1, PRSS3, IL10, RNASEH2A, MPP2, SLC25A16, GINS1, PTGS1, FASN, IL1B, MMVP1, LIPE,
PHETA1, FABP1, OPTN, KDM4A, PPARA, SLC7A1, DECR1, SNRPN, DDR2, CYREN, SLC25A20, XBP1P1, SELPLG, IGFBP1, CCK, APRT, FABP7, ABCA1, MPO, VEGFA, PLA2G1B, FADS1, PNPLA3, EDN1, SREBF1,
HSD11B1, GCG, TP53, GPX1, NUCB2, TPM3, MAPT, FADS2, GP6, KCNQ1, ECD, ICAM1, USP1, PLXNA3, LPL, ARTN, TRAPPC9, APP, NFKB2, HPD, BCL2, RHO, HSD17B10, INS, CBX8,
GMNN, PLA2G4A, GYPE, CYLD, ISYNA1, PNPLA2, LGALS13, GLI2, ACKR5, LDHA, CBS, CFB, ATP8A2, IGLL3P, CEBPZ, LBR, ABCG8, PPARG, SCD, DHFR, LCN2, NFKB1, DGAT1, FFAR4, TLR4,
APOBEC3B, PTPN1, REG3A, TAS2R62P, LINC01194, PVALB, IRF6, AURKB, ATP1B1, FAAH, CX3CR1, PLIN2, LYZ, TNF, CSN2, DNMT1, TBX1, POMC, PRRT2, CROT, SNRPB, ROS1, ACACA, CYGB, DGAT2,
SLC52A2, EPHB2, DSC2, ACSL1, TAOK1, TSC1, PAH, MCL1, PRDX2
